microRNA set: GO0043596 nuclear replication fork
Species: Homo sapiens
Database: miEAA, miRWalk GO mature

microRNAs (30):
- hsa-miR-26b-5p
- hsa-miR-320a-3p
- hsa-miR-193b-3p
- hsa-miR-324-3p
- hsa-miR-196a-5p
- hsa-miR-128-3p
- hsa-miR-30a-5p
- hsa-miR-18a-5p
- hsa-miR-30b-5p
- hsa-let-7f-5p
- hsa-miR-505-5p
- hsa-miR-100-5p
- hsa-miR-424-5p
- hsa-miR-615-3p
- hsa-miR-1-3p
- hsa-miR-24-3p
- hsa-let-7c-5p
- hsa-miR-124-3p
- hsa-miR-92a-3p
- hsa-let-7b-5p
- hsa-let-7e-5p
- hsa-miR-101-3p
- hsa-miR-16-5p
- hsa-miR-423-3p
- hsa-miR-155-5p
- hsa-miR-27a-3p
- hsa-miR-21-5p
- hsa-let-7d-5p
- hsa-let-7a-5p
- hsa-miR-877-3p
